thyroid dyshormonogenesis 1
Saccharomyces cerevisiae S288C, Alliance of Genome Resources disease annotations

A familial thyroid dyshormonogenesis that has material basis in homozygous or compound heterozygous mutation in SLC5A5 on chromosome 19p13.11.

Identifier: DOID:0112185
Synonyms: genetic defect in thyroid hormonogenesis 1; Hypothyroidism, Congenital, due to Dyshormonogenesis, 1; iodide accumulation, transport, or trapping defect; iodine accumulation, transport, or trapping defect; SLC5A5-RELATED CONDITION; TDH1
Parent terms: is a autosomal recessive disease; is a familial thyroid dyshormonogenesis
Evidence codes: IEA electronic annotation

Associated genes (1):
- DUR3 (Dur3p): implicated via orthology, IEA based on SLC5A5 (Hsa)
